Organism: Mus musculus
Source: Alliance of Genome Resources disease annotations
Evidence codes: IEA electronic annotation

Associated genes (7):
- Cacna1a (calcium channel, voltage-dependent, P/Q type, alpha 1A subunit): implicated via orthology, IEA based on cacna1aa (Dre)
- Drd3 (dopamine receptor D3): marker via orthology, IEA based on Drd3 (Rno)
- Grin2b (glutamate receptor, ionotropic, NMDA2B (epsilon 2)): implicated via orthology, IEA based on Grin2b (Rno)
- Npy (neuropeptide Y): implicated via orthology, IEA based on NPY (Hsa), Npy (Rno)
- Npy1r (neuropeptide Y receptor Y1): implicated via orthology, IEA based on Npy1r (Rno)
- Npy5r (neuropeptide Y receptor Y5): implicated via orthology, IEA based on Npy5r (Rno)
- Ywhaz (tyrosine 3-monooxygenase/tryptophan 5-monooxygenase activation protein, zeta polypeptide): marker via orthology, IEA based on Ywhaz (Rno)

Further genes annotated to more specific terms (32):
Gabra1, Lgi4, Glud1, Efhc1, Stard7, Marchf6, Cacna1h, Brd2, Dgkd, Lgi1, Samd12, Gabrb3, Hcn1, Cntn2, Htr7, Grik1, Nefh, Mmp9, Rapgef2, Cacng3, Tnrc6a, Kcnj10, Cacng2, Yeats2, Cilk1,
Clcn2, Prkd1, Tbc1d24, Kcna1, Lig1, Slc2a1, Gabrg2

Disease: absence epilepsy
An electroclinical syndrome characterized by the occurrence of generalized onset seizures that cause lapses in awareness, begin and end abruptly, typically last only a few seconds and are associated with abnormal spike-wave discharges as seen by electroencephalogram.
Identifier: DOID:0070309
Synonyms: absence epilepsies; absence seizure; Absence Seizure Disorder; Absence Seizure Disorders; absence seizures; GENERALIZED NON-MOTOR (ABSENCE) SEIZURE
Parent terms: is a electroclinical syndrome
Child terms with annotated genes: childhood electroclinical syndrome (16); adolescence-adult electroclinical syndrome (18)
